# ABalp

Organism: Caenorhabditis elegans
Source: WormBase anatomy annotations

embryonic cell

Genes expressed here (17):
- ceh-13 (Homeobox protein ceh-13): WBPaper00005094
- cnd-1 (Neurogenic differentiation factor 1): uncertain, WBPaper00004409
- glp-1 (glp-1/Notch intracellular domain): WBPaper00001941
- hcp-3 (Histone H3-like centromeric protein hcp-3): uncertain, WBPaper00005281
- inx-3 (Innexin-3): WBPaper00005835
- lit-1 (Serine/threonine kinase NLK): WBPaper00006460
- mes-3 (Polycomb protein mes-3): WBPaper00005019
- mom-2 (Protein mom-2): WBPaper00050597
- mrg-1 (Mortality factor related protein 1): WBPaper00028985
- nhr-2 (Nuclear hormone receptor family member nhr-2): WBPaper00002779
- plp-1 (Transcriptional activator plp-1): WBPaper00032400
- scc-1 (Sister chromatid cohesion protein 1): WBPaper00005937
- sdz-33 (F-box associated domain-containing protein sdz-33): WBPaper00024645
- sdz-36 (SKN-1 Dependent Zygotic transcript): WBPaper00024645
- sdz-4 (F-box domain-containing protein): WBPaper00024645
- sun-1 (Sun domain-containing protein 1): WBPaper00006526
- wee-1.1 (Membrane-associated tyrosine- and threonine-specific cdc2-inhibitory kinase wee-1.1): WBPaper00003510; WBPaper00045713

Identifier: WBbt:0005865
Parent terms: is a embryonic cell
